Organism: Homo sapiens
Source: Harmonizome dataset GeneRIF Biological Term Annotations
Set type: biological term
Association: gene-biological term associations from literature-supported statements describing functions of genes
Measurement: association by literature curation

Genes (9):
AGT, FABP7, MAS1, MAS1L, MORF4L1, MRFAP1, MRGPRD, MRGPRX2, TRAPPC2

Set: mrg
